Proteostasis Deficiencies
Homo sapiens, Rat Genome Database disease ontology annotations

Disorders caused by imbalances in the protein homeostasis network - synthesis, folding, and transport of proteins; post-translational modifications; and degradation or clearance of misfolded proteins.

Identifier: DOID:9000842
Synonyms: Protein Folding Disease; protein folding diseases; Protein Folding Disorder; Protein Folding Disorders; Protein Misfolding Disease; Protein Misfolding Diseases
Parent terms: is a disease of metabolism
Child terms with annotated genes: synucleinopathy (311); TDP-43 Proteinopathies (273); amyloidosis (49)
Further genes annotated only to more specific terms: 576
Evidence codes: ISO sequence orthology

Genes annotated directly (1):
- NGLY1 (N-glycanase 1): ISO PMID:32259258
